Organism: Homo sapiens
Source: Enrichr library DepMap CRISPR GeneDependency CellLines 2023
Set type: genes whose CRISPR knockout reduces the fitness of a cancer cell line
Resource: https://depmap.org/

Genes (329):
SNAI2 YPEL3 PRPF39 CYFIP1 CHRM4 RPL35A LLPH NRAS NFRKB NCKAP1 RPP25L FAM50A FERMT2 BECN1 PITRM1 SPCS1 JAZF1 MRPL3 GOLGA8N RPSA CDS2 ARMC5 ENO1 GGT1 KRTAP9-6
TXNRD1 RPL21 MARK2 NFE2L3 TUBG2 CCDC6 PTMS RRN3 MAPK1 SLC44A3 SETD5 MAPKAP1 NSRP1 ALG5 UCHL5 CASC3 CXCL2 ANKRD52 BRCA1 GNAI2 LMNB1 THRAP3 C19orf25 COIL ATP23
LCE1F SIX1 NDUFB1 CA5A TPRKB TAF4 TSEN34 PNISR PIK3R4 RPS10 IHO1 COX6C TWF1 CCNC PSTK UGT2B11 DUXA RPL15 CUL2 ENPP7 SHOC2 NUP58 EP300 ZC3H13 FCGR1A
BRCA2 LCE3A INTS13 NIPBL NPM1 METTL5 MRE11 EML6 KRT8 KAT2A EEFSEC TAF1D PCBD2 MAP1LC3B EIF5B RICTOR BRAT1 UQCRQ LMNA SPRR1A CNEP1R1 MED19 JUN RPL6 NDUFV1
RAF1 TIGD1 ZNRD2 C1QBP TRMT10C AKTIP EXTL2 GRAP ODR4 RAB7A SNRPD3 MRPL9 TECR C18ORF21 NKAPD1 CEPT1 UFL1 SNRNP48 ZFP36L1 PDCL WDTC1 SCNM1 KCTD10 MRPS25 SPECC1L
E2F3 GON4L FOXK1 LCE2C OR4A5 SUGP2 TUBE1 PPIH ATP2C1 BCL9 HOXA9 RPL23A HJV HECTD1 PDCD5 PC MED10 EEF1A1 EIF1AY CARM1 YPEL1 RPS2 RBSN FOSL1 SURF4
KRABD5 ISCA1 PEX11B UBE2V1 PYURF MTRF1L MANF FRS2 EIF4E2 RRAGA ZFP36L2 GJA3 ITGB1 GNB1 FGFR1 H3-3B WARS2 EAF1 TAF5L YWHAZ TEAD1 HNRNPD ARF1 RPL7L1 NSUN4
SLC5A5 DICER1 PDS5A RBFOX2 MRPS18B PREX1 INTS15 CCDC43 PTTG1 EPOP QRSL1 DNAJA1 AKR1B15 COG2 CAMSAP2 MZT2A MRPL14 SAP130 UBALD1 CKS2 HSD3B1 TIMM17A SERPINB6 INTS10 ARHGAP27
RNF11 LPAR1 EIF3L TUBD1 DMRTB1 PPP1R3E ITGAV CTDNEP1 CDC25A XRCC2 MRPS15 BARD1 XAGE3 DNAJC19 PTPN20 SLC25A5 RPL22L1 VCL GPX8 EFR3A HAO2 PARN INTS14 LRRC37A3 TRIM9
VPS29 ENDOG ARPC2 CREBBP KPNA2 CXXC1 SPRR1B ANXA8L1 AIP SINHCAF CAND1 AARS2 WDR73 ICE2 MIB1 SSH1 CDK6 ADRM1 C1orf52 SLC25A28 TWIST2 PLCG1 UFM1 EXOC4 SSBP3
UBE4B SUMO2 WDR36 POTEH UGT1A8 LENG1 RCVRN NFATC2IP DEFB129 SEPSECS CFAP57 PLEKHM1 LSM12 SCYL1 UBC VPS36 MRPS35 COX18 C1D RPL13A KPNA6 FKBP1A KIAA1143 OR7G2 OR4K1
RPL36A ZBTB7A TLN1 CBFB SMG1 MAP4K4 CEP97 SNAP29 KRTAP21-1 ZNF593 FAF2 LEMD3 NACA2 ATP5IF1 NUTM2A YWHAG RMI2 SMURF2 USP18 STAG1 ERCC6L ZSCAN20 AHR NR2C2AP THOC6
PRKAR1A GPAT2 PDGFRA CNOT11 AIFM1 ZNF143 UFC1 LST1 H3C11 MAP3K11 CHCHD5 INTS4 DDX17 KLF16 UVRAG RTRAF SHB DROSHA TADA1 SETD1B TADA2A NUP35 CMIP PTK2 UBA5
WDR70 CDK5RAP3 KRAS NAF1

Gene list: 42-MG-BA
